Relations of Homo sapiens GPT in curated interaction databases, through Pathway Commons

GPT interacts with BRD2 (BioGRID) [PMID 31753913]; CAPN1 (BIND/BioGRID/HPRD) [PMID 12358155]; CDC7 (IntAct/BioGRID) [PMID 21988832]; CFL1 (BioGRID) [PMID 26344197]; CUL4A (BioGRID) [PMID 32235678]; GPRC5D (BioGRID) [PMID 33961781]; GPT2 (BioGRID) [PMID 33961781]; HNF4A (BIND) [PMID 14988562]; KPNA1 (BioGRID) [PMID 33961781]; MAEA (BioGRID) [PMID 33961781]; PLD1 (BioGRID) [PMID 33961781]; PRKAA2 (BioGRID) [PMID 31900314]; PRKAB2 (BioGRID) [PMID 31900314]; PRKAG1 (BioGRID) [PMID 31900314]; PRKAG2 (BioGRID) [PMID 31900314]; RALA (IntAct/BioGRID) [PMID 26496610]; SASS6 (IntAct/BioGRID) [PMID 26496610].